Regulator: Trp73 (transformation related protein 73)
Organism: Mus musculus
Source: RegNetwork

Targets (15):
Apod, Cables1, Ccna2, Mapk14, Mapk8, Mdm2, Med16, mmu-miR-34a-5p, Psrc1, Pten, Rack1, Trp53, Trp63, Trp73, Yap1
